Organism: Rattus norvegicus
Source: miEAA, GO Annotations indirect mature

microRNAs (2):
rno-miR-152-3p rno-miR-199a-5p

microRNA set: transferase complex (GO:1990234)
